# CTCF

Organism: Drosophila melanogaster
Source: TFLink, small- and large-scale evidence

Targets (3250):
Alk, eRF1, Gug, Moe, CG10165, Larp4B, trx, ifc, Glg1, CG15742-RC, Lint-O, Schip1, Sam-S, Syx18, Abp1, vari-RB, CG13806, CG31033-RB, Eo, RhoGAP54D, CG31063, Srp72, CG33654, LeuRS, CG42336,
CG8927, Usp39, msn, Eb1-RF, CG11353, Tcs6, CG3009, Pez-RA, jigr1, GstE3, Fkbp59, Eglp1, Top2, Gr63a, CG32679, phr, CG13579, comt, CG34288, NetA, Wdfy2, ABCD, Cadps, Tpi, BBS4,
unc-119, CG14304-RB, Ufd1, Arf6, CG33714-RA, fas-RA, CG15117-RC, CG14406, fipi, jar, CG4210, CG11983, CG11777-RA, CG31125, Scm, CG12926, dpr2, Nemp, spi, Fuca, CG8360, CG10646, CG15923, Shawn, nod,
CG33170-RA, Acn, flw, CG4822, abd-A, CG31798, sol, Gp150-RC, U2af50, Psf1, Ravus, CG15706, E3, CG6231, INPP5E, CG12746, kek1-RA, Exn, CG43886, CG12290, CG15601, ana2, GatC, CG10011, MED10,
Rack1, ChLD3, CG7120, fal, CG11555, mfr, CG10211, Ncoa6, retm, Prestin, CG32264, Atox1, per, CG8675, zip, CG14441, hyx, ScsbetaA, CG14755-RA, rept, Pi4KIIalpha-RB, armi, CG15747, brwl, PPO3,
Nlg3, Rcc1, Pgant1, CG11247, spd-2, CG34244, Treh, regucalcin-RD, phtf, galla-1, CG6470, MsrA, gl, CG15025, Dcr-1, ash2, Pxt, CG16804, rb, CG9243, CG17078, Phf7, alpha-Man-Ia, CG42613, Osi8-RA,
tmod-RA, CG43658, scramb2, CG16700, CG32276, Pka-C1, Sirt2, CG10863, Aprt, l(2)k01209, CG13970, Root, gbb, Neb-cGP, robl62A, S6KL, CG13578, CG12014-RA, temp, CG43799, LysRS, CG10602, CG15387-RA, CG14852, RagA-B,
H15, CG8173, CG2930, CG13501, Pgi, CG5727, Hel89B, vari, CG42329-RA, Uba3, Rop, Sap47, ckn, nrv2, CG6689, Prx2, CG15742, CG17689-RA, Sema1a, Fam92, CG12159-RA, RfC38, primo-1, Hsp110, CG32813-RE,
CG45084, jagn, Sas-6, CG10936, La, Actn3, Osi2, Mitofilin, ND-30, Pop1, CG33228, Vha16-1, CG34005-RA, CG34199, Dlip1, peng, Tollo, CG30428, Amun, Tfb4, squ, CG3776, Pex6, CG1486, mod(mdg4),
Dsor1, Thd1-RA, CheA56a, CG33272, CG7706, PIG-H, beat-IIIa-RA, CG11008-RA, toc, CG14411, abs, BCAS2, CG12848, Ciz1, Amph, eIF2Bdelta, Syn2, l(2)k09913, ebi, CG31008, ClC-c, didum, l(3)L1231, DNAlig4, raskol,
GatA, capt, Anp32a, Bem46, CG32573-RA, Scox, CG13295, toc-RF, Su(var)2-10-RI, omd, Vha44, foi, mRpL33, CG31998-RA, Anp, CG15642, CG31636-RA, RpS10a, CG14879, Mcm3, lola, Eglp3, dia, Pi4KIIalpha, RpL41,
Pngl, Su(var)3-9, CG1622, UbcE2M, ebd2, RpS4, D12, CG12698, tacc-RA, Sry-delta, CG34148, Argp, AstC, CG14767-RB, ea, Pal1, CG13373, Hr78, CycD, BOD1, Klp64D, Pax-RF, CG8372, CG18539, CG43346,
Mgat2, CG7011, RpS12, VhaM9.7-a, nemy, mRpL44, Rev1, CG10324, drongo, Art4, REG, CG16812, RpL27A, Prip, lbk, Top1, PGS1, mnb, bun, NLaz, CG9917, Cyt-c1, Reck, I-2, Cpr49Ag,
qm, CG32108-RA, CG32705, goe, CG14795, Caper, CG30091-RA, CG43190, CG5989, ZnT77C, RpL36A, pyr, spirit, pes, CG11164-RA, eIF5B-RB, Pif1B, Polr3H, ND-13A, GstD3, Irk1, CG14545, Patj, CG8677, lobo,
CG7458, CG43155, CG9067, disp, Cpr31A, CSN4, rut, SCAR-RA, Psf3, Drep4, SC35, CG10565, Mvl, CG5726, CG7044, CG31619-RB, Liprin-gamma, Syx13, Chmp1, Pex11, IPIP, koko-RF, CG7071, hang, Hsl,
CG14096-RA, Afg3l2, bdg, Egfr, sktl, S, CG8298, CG11844-RB, sdt-RB, Gyc76C, TotM, Ace, CG30466-RA, CG42346, Chd1, CRIF, Rnf11, BTBD9, Usp2, CG33995, UQCR-C2, dpr20, Pmi, CG12929-RB, dgt5,
fs(1)h, Tmtc3, mys, CG17600, CG10731-RA, CG10486, VhaM9.7-b, ida-RA, Polr3I, CG4313, caz, CG10516, RpS29, wcy, Klc, CG15335-RB, kibra, CG12520, Act42A, Su(var)2-10-RG, M6, Zip89B, lost, CG31626, Gmppa,
HPS4, Sap-r, CG15011, CG4598, CG11597, Deaf1, Ubr1, CG5126, CG3529, Rab8, Srg3, mRpL42, CG11563, eIF4A, Mcm7, PolrMT, tapas, heph, COX7AL, GstO1, Su(H), Hcs, CG8379, CG14810, PsGEF,
Rbsn-5, CG3045, Prx6a, HP1b, CG11885, CG45089, pyd-RJ, Septin2, RpS25, uncNacbeta, CG14223, CG13288-RB, CG10486-RB, CG12849, CG10026, CG12170, CG4297, mus302, nxf4, E(Pc), Panx, Uxt, PP2A-B'-RC, Dlg5, Mvd,
Jon65Ai, larp, CG8036, CG8079, CG6276, crok, CG33177, dgt3, scaf, pll, skd, CG3907, regucalcin, Prosalpha3, CG4991, Polr1B, Hecw, CG4856, e(y)2, CG32763-RA, Argk2, Rab11, fs(1)M3, Tdg, stj-RB,
Myo95E, gol, Cont, CG6885, Urm1, Creld, CSN8, AlaRS-m, Snapin, CG14995-RC, Fancl, TyrRS, Naxe, aph-1, MCTS1, CG14135, Hem, Bruce, Gtpx, mud, CG3808, MESK2, BicD, Aats-gly-RB, CG7394,
CG5151, Fbxl7, RpL23A, if, VhaAC39-2, tHMG1, CG6094, hlk, MED9, Sk2, CG9626, DAAM, CG9344, CG30380, CG11248, CG6421, Glyp, CG5196, CG5335, Sh3beta, fz3, plu, RpL26, CG9953, Tm1,
CG32264-RF, cyr, CG18418, CG9072, drk, SecCl, Spt7, robo2, mEFTu1, Taf11, ver, Adar, CG6961, Lim1, DPCoAC, Sas-4, Roe1, CG1360, pico, mth, Socs16D-RA, CG9399, CG14903, CG14817, koi-RA,
Orc4, borr, Aven, CG43293, CG13148, CG32214, ncd, smo, Klp10A, beta4GalNAcTB, sotv, spin, CG14696, sav, tei, Gr39a, ssp6, CG9902, Ho, CG14630, pkaap, CG6282, Lap1, Kdm3, l(1)10Bb,
CG2852, CG3358, Su(var)2-10, orb, CG42813-RA, CG13933, osa, l(3)82Fd-RQ, Ccz1, sr, ND-23, Septin1, l(2)k04810, Gbeta76C, Cyp4e2, ro, Tsp86D, bcd, Unr, CG10947, Snrk, Cad87A, CG1943, CG4375, AIMP1,
robo1, Rip11, Mgat1, CG9175, mt:CoII, CG33632, CG9346, Orai, IFT52, polo, CG31076, CG14187, clu, CG15641, CG9988, CG3085, PPP4R2r, BORCS7, Arts, CG13760, CG42455, CG1695, CG5653, CG17271, CG15082,
Cyp6a16, sds22, Gp210, CG11127, G9a, onecut, CG17734-RB, CG10584, CG3032, CG31848-RA, CaMKI, CG11149, Ctr1A, drongo-RE, miple2, Dyrk3, Pgk, CG13055, jog-RB, PhKgamma, Epac, trn-RA, cos, nesd, Rho1,
RhoGAP93B, sgg, qkr54B, IleRS, CG4291, BcDNA.LD23371, CG15771, CG7824, CG31937, Cht2, D19A, CG33941, CG43072-RA, CG14762-RA, Agpat4, esn, CG14434, Polr2F, CG31342, alpha-Man-IIb, IKKepsilon, fwe, CG42268, Ubc4, RpS10b,
Mys45A, CG42361, CG18065-RA, CG11356, CG3156, pyd, Eb1-RA, Tyler, eIF3m, Ark-RB, CG12929-RA, Vm32E, escl, simj, l(3)82Fd-RB, CG18538, CG5273, nmdyn-D6, Mvb12, RpL13, Letm1, CG15542, bma, frc, CG6295,
dind, Galphai, twit, CG17544, CG1092, SCAP, CG16890, Nipsnap, gudu, CG2540, CG11935, CG13698, betaTub56D, Mur11Da, CG17855, Mlc-c, rictor, CG7556, Mcm5, Dif, Kul, CG14073, BcDNA.GH06717, CG43191, CG3748,
CG32280, Wdr92, Rab8-RA, ClpX, Adck1, Sap130, Pitslre, Syx16, Ing3, Eip75B, Lrrk, CG34005-RB, CG4880, CG42260-RA, alphaKap4, CG14174, CG6106, mnd-RE, ERp44, CG7208, CG18135-RA, trbd, ND-13B, CG12851, CG3918,
rtv, RpL19, CG12818, Ugt303B2, CG30109, CG10435, rgr-RA, Polr2M, Den1, CG7509, Eglp4, EMC5, twy, CG1504, dlt, CG42353, 128up, CG13288, GM130, Fdh, Nup93-1, Atg16, CG15517, Ggamma1, CG1750,
Cdc27, CG14352, Sms, CG32107, CG14647, fidipidine, Ir60b, Mfe2, Chrac-16, mRpS28, Prestin-RA, Galk, SCAR, P5cr-2, CG10376, svr, Src64B, Ns1, CG33695, CG10077, Cpr, CG18659, CoRest, CG4269, CG9485,
CG17734, bsf, MED19, hrm, Irk3, Hnf4, EMC2A, RagC-D, pim, CG34274, Bub3, TBC1d7, Caf1-105-RA, Mat89Ba, fwd, CG31974, CG11686, CG9899, CG31516, mRpL53, sp3, CG7550, Gr98b, GCC185, CG11125,
CG3719, CG31036, Dys, CG33679, app, Tailor, Rab11-RB, CG6071, Nrt, APC4, Cdep, CG33228-RA, CG13217, mbm, CG13949, CG5822, Alhambra, ATPsynG, Blos3, trem, Pif1A, Gp150, Vav, CG14667, CG4970,
CG9216, beat-Ia-RA, COX6AL2, RtGEF, Prp4k, CG4042, DnaJ-60, CG3618, CG45088, Sema5c, Gdh, CG32813, Spx, CG17494-RB, CG3104, cyst, Dhx15, Polr2D, Polr2G, l(1)G0004, CG33977-RA, CG13087-RA, ImpE3, ND-75, tth,
Mtpalpha, EndoA, stj, Prp5, fax, Cpsf160, tara, CG5339, CG11838-RB, CG8778, dome, Hsp60A, Ibf1, Sxl, CG11601, eIF3i, chb, Hrb27C, COX7C, CG10866, cactin, CG4972, asl, CG32573, CG43954,
CG17568, CG2921, Cyp12b2, Stt3B, CG32955, CG42329, Tsp66E, Pex14, CG10512, CG30392-RA, CG14478, Pop2, wake, E23, CG34106, step, Prp16, Unc-115a, Cyp6a18, CG10338, Dpit47, wgn, mRpL48, LTV1, ave,
RpL17, CG4041, Su(dx), CG14321, Ip6k, Rrp5, Rcd-1, Tak1, Mad, CG8353, CG6425, elm, oys, Dab, Su(z)12, CG3847, Boot, Hmgs, CG5569, c12.1, Taf12, PNPase, l(2)37Cd, CG33199, Drep2,
Dic1, CG6055, Mbs-RA, Pomp, CG13807, l(1)G0320, Incenp, mmy, klar, porin, sog, Sep4-RG, bbc-RB, CG11138-RC, U3-55K, Mob2, CG44094, upd2, NAT1, D1, CG3698, CYLD, Muted, Cap-RA, bip1,
Roc2, HERC2, CG44088, Grip84, grh, myo, CG8500, Gnpat, Rala, Fas1, Cln7, Amacr, l(2)not2, Fim-RC, MFS15, Naa40, fiz, MED27, Klp3A, GstE10, jvl, Cdc50, Pka-C3, CG15643, agt,
CG14770, Pfas, CG13605, mRpL10, CG13384-RF, Myo31DF, Secp43, ACXD, Arp53D, Atg18a, Cct5-RB, Cpr49Ag-RA, hob, CG15097, Gbs-76A, shps, beat-IIIc, RhoGAP68F, CG11110, CG18766, mthl14, Hsc70-5, CG13339, CG2006, CG14650,
blw, Sar1, Trl, Rbp1-like, mt:ATPase6, scu, Prosalpha5, SPoCk, Eato, Arp10, Pi3K92E, CG44194, eIF2gamma, CG11658, Aladin, CG7460, hfw, RpL23, asrij, Usp15-31, Syn2-RE, WRNexo, Ublcp1, CG9330, CG32695,
Zdhhc8, pasha, Atac2, CG45049, MTF-1, HIPP1, sel, CG11714, CG11807, CG11586, CG4318, Abd-B, CG6788, rgr, CG8191, tub, CG1105, CG2938, Atg4b, ERR, Snoo, CtsL1, CG4174, Edem1, anne,
CG11593, COX7AL2, Hmgcr, otp, Cul1, CycB, CG6983, Dbp21E2, Inx3, mfrn, CG17574, defl, Taf4, Trmt61, salr, pdgy, CkIIalpha-i3, Dpy-30L1, mRpL41, RanGAP, CG34132, RpL3, Hs3st-A, KP78a, Bicra,
bbx, Myt1, hwt, enok-RA, CG10903, Prps, CG31937-RA, Spn-RA, Nha2, tmod, HP1e, Spf45, BcDNA.GH07921, BcDNA.GH02439, SkpA, ear, Pis, CG17319-RA, wde, Tbc1d15-17, His3.3A, CG11537, l(1)G0020, cyp33, Mcm10,
Surf4, gft-RB, dco, lin, Pc, D19B, CG33453, Cdc7, CG32061, CG14796-RA, CG3505, mAcon2, pnt, aus, CG5767, Asph, CG2907, Pp4-19C, Clp, NFAT, Det, CG5885, Tango2, CG11050, spn-D,
ATPsynF, CG12010, CG45085, CG11882, CG11200, CG6843, CSN6, CG12025, Prtl99C, CG5953, Nurf-38, CG14174-RA, DnaJ-1, RpS27, PRAS40, ttv, Lasp, CG18539-RA, GstE13, Kebab, twr, Las, cindr, Lk6, Loxl1,
Arp8, CTCF, CG7785, CG12128-RA, RhoGAP15B, Hacd2, uzip, RpS19a, unc-5, CG2924, Pvr-RA, stc, CG9752, CG10512-RA, CG32221, RhoGAP16F, Sgf11, exu, Chchd2, RpS15, Reph, Spt-I, Lnpk, Cdk12, Clic,
NaPi-III, CG34117, CG8839, CG6707, POLDIP2, CG3065, CG17681-RA, Klp68D, Ubc6, Eh, Axn, MESR4, CG4080, CG33082-RA, Srrm1, ATPsynB, Blos4, Dronc, spag, PP2A-B'-RK, CG18135-RD, Cfp1, nwk-RA, CG45086, AP-2alpha,
Synj, Meics, Eaf, CG34179, CG11836, sick, N, Uba2, Cdc14, SF1, Spt20, CG17233, Alg3, alpha-Est10, Ptp99A, Fbxo42, CG11710, CG15201, CG5758, CG44837, achi, CG32741-RA, yata, homer-RB, Sin3A,
Tusp-RC, CG15246, Diap1, Tap42, MAPk-Ak2, gfA-RA, CG7997, Tbc1d22, Pms2, CG32452, Ttc19, Swt1, mRpS11, CG30108, CG8726, CG8490, raw, Ide, nrv3, lute, Cbp20, CG7914, Phax, Polr2H, RpS11,
CG32647, CG18135-RC, mod, dnt, EndoGI, CG7987, CG5790, CG34039-RA, CG12617-RA, Kots, robls54B, Strica, fs(1)N, Fim-RD, yin, CG14834, Rhau, imd, CG8673, CG7692, CG13192, CG12576, CG34224, CG10177, bark,
RIOK2, Dlic, CG1628, Pino, Su(P), ND-B14.7, Rpn1, CG14244, CG6465, veil, TMS1-RA, Alh-RI, trsn, mt:ATPase8, CG33493-RA, CG43163, PDZ-GEF, l(3)psg2, Socs36E, janA, drongo-RC, CG4741, CG14995-RD, DMAP1, Pex10,
Sumo, tun, Ibf2, Gnf1, maca, CG10064, Got1, CG7246, slmo, babo, CG5346, Chchd3, beat-Vb, Tim17b1, Gip, Usp8, CG5245, nac, path, Drep-2-RC, Ugt35D1, BuGZ, Fsn, Wdr33, Gale,
Pgant4, ovo, CG43273, CG32264-RB, CG15460-RB, sea, Usp7, CG2211, CG14353-RA, shi, stl, sordd2, Drp1, lin-28, PAPLA1, CG15536, Pdi, nocte, c11.1, Xrp1, CG11131, CG1468, spn-E, CG5973, Hcf,
Pep, Mtp, CG32164-RA, CG10064-RA, Ipp, CG45218, PTP-ER, Dp1, CG14696-RA, Ugt36A1, CG7849, Slmap, CG34133, bam, S6k, RpS3A, RpS18, spg, Meltrin, Oseg2, TfIIA-S, MSBP, wrd, GstE2, RpS9,
Ufl1, Dora, Dd, cmb, CG34054, CG13248, beta3GalTII, mid, CG32521-RA, kel, jp, Evi5, CG13170-RA, Karybeta3, CG13800-RA, CG34224-RA, FRG1, CG17648, CG14280, CG13692, Roc1a, ND-15, CG1227, l(2)k09022, JMJD6,
Taf10, dpp, NaCP60E, Atg3, Pdp, Axs-RB, Fkbp12, CG34308, kuk, Ccdc85, SppL, Pdk, CG31548, Mks1, Lipt1, Mpcp2, Dna2, mei-S332, dbeta3GnT, dap, Hsp70Ba, how, mdu, Dis3, l(3)82Fd-RG,
Ids, Rrp6-RB, pins, RpL6, Acsx2, CG10343, hng1, Nup153, Nup205, Rrp1, Muc12Ea, Etf-QO, CG33465-RB, wds, Or83a, Arl5, CG15118, psidin, stx, Vps16A, Etl1, CG17834, did, CG15744-RA, msi-RB,
tum, eas, CDase, ND-PDSW, vtd-RA, Polr1A, pasha-RA, Sgt, Caf1-55, CG43795, Bx42, Rlip, dmpd, nwk, unc-104, CG5674, Zip42C.1, Vps36, CG5435, CG14837, heix, Cdk2, CG16736, kraken, CG17996,
CG31517, Rgl, cno, CG14408, cnn, Socs16D, CG44040, btd, Adgf-A2, CG5776, Atg18b, kri, wb-RB, bys, hrg, CG18659-RA, SC35-RB, sowah, stau, Agps, Txl, Mp, Fs(2)Ket, TMEM216, CG15641-RA,
CG30115-RE, HisRS, Tango10, RasGAP1, CG9945, CG34299, Imp, CG13293, CG33256-RA, CG5934, CG32700, Vha68-2, Nin, rho-6-RB, Fas2, qkr58E-1, CG8249, CG34228, Spn77Bb, Cbl, Golgin245, Gga, prd, Mybbp1A, CG46311,
CG33158, CG31279, lbm, CG9030, Pcl, CG18067-RA, mei-38, CG14440, CG18343, CG9304, CG14196, CG11955, CG6878, CG12236, CG17370-RC, Rrp6, Nop17l, CG11963-RB, Fim, Taldo, CG42319, LysB, CG13857, HDAC1, Np,
CG1407, CG9727, dj-1beta, CG7707, CG10466, Dtwd2, disco-r, lqfR, Daxx, mRpL54, Rs1, svp, vls, CG7386, CG2059, eIF3d1, CG15814, Fmo-2, CG1998, mam, betaCOP, superdeath, Dis3l2, Rpt5, Cog7,
Dek, l(3)76BDm, CG15445, CG13324, nej, Sbat, PAN2, CG6761, Mmp1, Cyp1, scramb1, Prosap, snRNP-U1-C, cold, Sarm, CG8097, Pdss2, nolo, CG2993, Sgt1, CG4630, CG8087, CG17327, CG42542, CG4294,
RpL35A, mthl10, CG8668, SNF4Agamma, CG31522, Mkk4, dock, CG15347-RB, CG8132, UGP-RE, Usp20-33, CG2841, UbcE2H, L, Mpp6, CG31220-RA, RIC-3, CG17776, TM9SF2, chic, caly, RpS28b, Rfx, rho-7, Mtap,
Tgi, Caf1-105, CG12091, PhKgamma-RA, Arms, SmB, Nedd4, CG33080, IRSp53, CG10232, Spn, CG34005, Prx6005-RA, lin-52, dpa, ATPsynE, Not1-RE, apolpp, salm, ND-24, wdb, cnc, skpB-RA, Vha100-2, CG11608,
CG7239, CG11815, CG3777, RpL22, Oda, Sod3, Agpat2, SMC5, CG30289, Vha100-1, amon, tko, CG5946, tlk-RC, CG1632, Rca1, CG13893, eya, Teh1, nAChRbeta3, car, Pat1, PIG-P, Chc, CG11030,
vvl, Shmt, CG1812, Task7, CG4998, Prosbeta1, CG31998, Serinc, CG12783, par-1, Vha26, CG7728, Vha68-1, CG10904, RpL30, Ziz, Idh3a, dpr6, Akt, dpr19, hbs-RB, fbl, eEF1beta, mRpS29, CG42788,
CG14658, bves, CG7903, CG33171-RE, PNUTS, CG5111, Plp, lbk-RA, MTPAP, sdt, eEF1alpha1, Nacalpha, CG30122, vas, CG14852-RA, CG42806-RB, CG9328, CG42680, Ptp61F, Dll, Cerk, CG6191, CG14183, Nelf-A, CG4645,
Bx, PolG2, CG11883, CheB93b, yellow-b, Pde11, eIF3g1, Agpat3, CG31367-RA, RabGGTa, LanB1, CG12772-RA, Oatp30B, Nadk1b, CG8032, CG17209-RC, PCNA2, CG5068, heca, Nepl4, Abl, CG9171, CG31415, CG42374-RA, alpha-Spec,
2mit, orb-RD, CG7744, CG13086, CG1648, MED25, His2Av, Pof, HP5-RB, Iswi, CG43066, htk, CG32708-RA, gish, CG2247, CG12128, DmsR-1-RA, 14-3-3epsilon, koi, CG5292, CG8671, jb, didum-RC, Tis11, GYC,
CG12129, Hmt4-20, Pcf11-RA, betaTub60D, TppII, CG14232, Dh44, IP3K2, m-cup, chn, RhoU, shot, Pez, lqf, Ppat-Dpck, CG13339-RA, Ankle2, waw, CAP, CG5877, SpdS, CG14767, Zip99C, Snoo-RD, Ddx1,
Ntf-2r, Nab2, SkpB, Hap40, ball, RpS17, CG34194, CG7857, CG31033-RE, CG17230, GXIVsPLA2, CG8292, osy, CG10249-RJ, CG12991, CG3726, CG16972, Mi-2, CG10171, mrt, CG6638, twf, cic, CG34424-RA, CG13032,
CG7326, scny, CG5913, mrj, ArfGAP3, Pvr-RF, Gr47b, Polr2I, nmo, CG3626, CG11180-RA, CG5149, Nos, EMC1, CG43315, Ero1L, RhoBTB, CG32264-RE, caps, CG34033-RA, pre-mod(mdg4)-L, Ubqn, Bug22, sd, galectin,
velo, dm1, dbr, CG11999, l(2)05714, CG13760-RB, PGRP-LD, mt:CoIII, CG42544, BcDNA.GH06193, unk, alphaTub84B, z, fz, Tyler-RB, pzg, Snx3, CG3902, Dark, Men-b, CG17746, tea, syndapin, RhoGAP19D, Pbp95,
retn, CG15160, CG2887, HemK2, hppy, Rbfox1, l(2)37Bb, smg, CG34376, CG13748, magu, krz, mdy, msps, CG13531, jumu, Gef26-RC, CG3552, Hs2st, GlnRS, norpA, moi, CG1737, Set2, CG31149-RA,
Snp, Nhe3, CG34192-RA, CG2246, CG6184, ova, Pdxk, CG31279-RB, CG33144, CG14641, Mnr, CG5646, sgll, Cda5, Ptpa, tws, CG9986, Iru, mTor, CG33465, THADA, WASp, aux, CG32019-RD, eIF2beta,
chif, Mms19, PRL-1, mrva, CG9961, CG9599, CG11456, cana, Rae1, Pfdn6, CG1532, dod, Vps52, CG1024, Tmf, CG5886, CG9331, mus101-RA, CG4615, UQCR-Q, pre-mod(mdg4)-G, Dh44-R2, c(2)M, CG14406-RA, CG7368,
CG10984, CG8020, Pi3K68D, Dp, bdwf, Appl, CG10984-RB, Pvr, Patr-1, QIL1, Nuak, Ask1, CG4831, COX7CL, CG6685, cpo, frj, Rab10, CG8944, ap, CG5180, CG13634, tant, MnM, CG18418-RA,
CG7906, Nph, CG34359-RC, CG13231, Arl2, Moca-cyp, RabX4, PDCD-5, psq, Pcf11, CG34404, mRpL17, Snx27, CG7518, CG13414, srw, snama, CG42354, CG14186, ssp3, CG11617, fzy, CG17328, Rm62, CG4619,
CG9519, Lmpt, Golgin97, CG15460-RC, CG8204, dmrt93B, Mkrn1, Mrgn1, CG33493, plx, BcDNA.GH08385, Pur-alpha, CG6429, vtd, U2af38, slim, Rsbp15, Rab2, mRpL52, Lac, Hers, w, MED15, CG32576, PNKP,
SP1173, ASPP, CG14990, tou, CG31848, spn-B, Helz, CG13689, CG8531, CG14762, glo, spoon, CG3036, AGO1, CG15930, RhoGAPp190, CG11970, RpS15Aa, CG15715, RpS5a, CG31688, mus201, CG16717, prage, rempA,
CG10254, bt-RA, Axs, nrv1, TAF1C-like, Acsx4, CG4596, Rab23, CG32679-RA, bab2, tacc, Tudor-SN, Prosbeta4, CG6839, Nmd3, Dyrk2, CG13384, spict, flfl, side-VIII, CG14322, CG3494, opm, pre-mod(mdg4)-I, CG4806,
bol, CG11870-RC, CG17002, CG10286, Rpn10, CG5808, CG13970-RA, CG14610, ss, CG13170, CG34375, CG31410-RB, Hr39, CG9948, Rab19, Gdap2, Ada2a, solo, Fibp, baz, CG32782-RC, RpL37-1, CG13917, RpS16, wda,
CG18731, RpS7, CG6701, CG15435, CG33155, Mbs, nclb, Hgsnat, CG43393, MtnA, CG16711, SLIRP1, CG12325, CG6479, Calr, CG31626-RB, Adgf-A, CG32043-RC, Gle1, mt:ND1, CG6695, sno, CG9098, Exd2, Rbm13,
CG34033, Hen1, CG8176, l(2)k09848, CG4593, orb-RA, mts, Art8, Edc3, Cen, Duba, RpL34b, Vps50, CdGAPr, beat-Ia, g, Hml, wuho, CG6329, CG16736-RA, COX5B, Df31, Ald1, CG11537-RA, Nop60B,
Sdc, PSMG1, pre-mod(mdg4)-H, CG13151-RA, Pk92B-RC, CG5087, xmas, Cortactin, CG3356, Spt, CG3662, Cyp6a22, Sfxn2, LanB2, CG17681, CG14990-RA, CG31928, Mat1, nonA-l, mri, CG9281, aurA, prominin-like, mthl2, und,
eIF3f1, dmt, MED22, CG15414, Npc2e, pns, CG32856, Proc-R, fz4, TfIIEalpha, CG3198, CG14562, GlcAT-S, CG33232-RA, Obp99b, GCS2alpha, CG11444, Diedel3, Prp19, Uggt, CG12075, sky, mRpL47, GLaz, CG34371-RA,
Acadvl, su(Hw), CG31123, Asator, Svil, CG31371-RB, FeCH, CG32202, CG12617, unc-4, Gprk2, Ehbp1, Edg84A, Tie, atms, lectin-28C, CG5466, mars, AP-2sigma, CG10747, CG6928, CG14096, Mctp, RpL31, Git,
Tapdelta, ey, abo, CG33510, galectin-RA, Psi, Smu1, Dup99B, CG13659, CG44838, Vps35, CG4949, RpS21, sba, Rh5, CCT5, Tom7, Tlk, pan, sif, akirin, eIF5B, slo, CG6602, CG33111,
RpLP0, mtd, CG43737, CG42514, Afti, CG14561, Pits, muc, nsl1, Dyro, ND-42, Bet3, Tsp42Ee, DppIII, Abi, Rok, Sgs3, Csl4, CG14837-RC, lace, pelo, qless, CG5439, Nup154, CG15117,
Cmpk, CG5323, PTPMT1, pen-2, e(y)3, p, roh, eEF2, f, CG14929-RA, Aps, Pex11c, CG11872-RA, Oat, CG12986, nAChRalpha7, zfh2, Usp47, wac, rdx, CG5281, Gmap, CG18135, Reg-2, Prx5,
asf1, CG14102, IM18, tzn, MCU, Bbd, drl, del, Elys, CG1265, CG30016, Indy, Polr3A, tej, Nsf2, dUTPase, alt, E(bx), PAN3, Uba1, CG32158-RE, 825-Oak-RB, Hmbs, levy, lox-RA,
cnk, r, stumps, lawc, trc, CG11873-RA, SLO2, CG32813-RC, Kank, Cnx99A, CG10927, Kdm4B, Gbs-70E, SdhB, RpL29, alph-RE, cd, Tpl94D, CG2321, NijB, CG13151, CG14982, Cdc37, CG42832, Csp,
CG2712, Ance-3, CG18731-RA, Smyd4-4, CG2225, Sur-8, ATP7, l(2)efl, Adf1, sim, cbc, fuz, CG9806, fru, Bap111, rux, CG11597-RA, Cht11, nuf, Usp16-45, Mpc1, por, CG4678, CG15739, mEFTs,
CG7966, CASK, CG12010-RB, CG5742, CCT8, E5, Irbp, Arl4, dre4, RhoGAP18B, CG43102, Oct-TyrR, yrt, Chd64, Ilp5, CG12608, SNRPG, Oli, TER94, Trap1, Elp6, CG9896, Poc1, Grip163, l(3)82Fd-RN,
CG5134, CG8026, Ttd14, CG2121, CG31650, Oatp58Dc, Rab14, Mrp4, CG2186, HmgD, CG6040, Su(var)2-HP2, CG18094, 1, CG42697, CG14967-RA, Not1, ix, bt, EDTP, CG17159, Mt2, CG34375-RA, CG31678, aralar1,
CG32706, Spindly, roq, CG6023, CG3632, CG17167, SMC3, pygo, CG5214, Vsx1, bnl, Ugt316A1, blot-RC, pre-mod(mdg4)-P, CG9044, Rnb, tmod-RC, MsR1, ND-B8, CkIIalpha-i1, Sfmbt, ZnT49B, Tgs1, MP1, e(r),
CG43078, nxf2, l(2)gd1, ecd, ph-p, eIF1A, Osi8, gw, ast, HmgZ, CG14339, rdgA, alpha-Man-IIa, Rad9, CG6083, CG32579, Adss, CG4101, CG42495, inc, CG43844, CG11788, RhoGAP100F, ec, chico,
CG6420, Eb1, CG15609-RE, bi, PyK, polybromo, Obp28a, tw, kug, PI31, CG14304, IntS6, Mef2, ttm50, tgo, Ubc10, bic, plum, Ilk, NtR-RA, CG10444, CG4927, CG15279, Tsp96F, ox,
Chrac-14, Atg8a, Toll-7, CG15412, Atx2, beat-IIIa, bsd, CG11523, Or59a, CG12531-RA, Ppa, Nup37, CG8607, vnc, Chpf, CalpC, Crk, Kif3C, CG7322, eff, CrebB, bon, CG9922, Ptp10D, mRpL32,
eIF2Bbeta, CG13085, CG30414-RA, sns-RA, SREBP, CG32017, Uvrag, CG30279, Stam, CG3345, msl-2, CG9784, vig2, MESR3, CG34170, l(2)k14505, Baldspot, Drice, SCCRO3, Vrp1-RE, l(2)05714-RB, CG8272, GluProRS, wap, Tsp42Ed,
Mon1, robo-RB, Tgt, CG31522-RD, P58IPK, Actbeta, for, Top3beta, Rpp21, CheB93b-RA, Ptpa-RA, Zmynd8, eag, lincRNA.331, CG7745, c(3)G, Oatp30B-RC, CG7656, ics, Tusp, CG33260-RC, MESR4-RB, CG16896, Invadolysin, ewg,
Mmp1-RD, l(2)34Fd, gsb-n, CG32306-RD, CG16849-RA, BNIP3, Orc1, eIF6, l(3)82Fd-RJ, pre-mod(mdg4)-B, CG30503, corto, SPoCk-RC, CG8993, ETHR, Mettl2, cort, Ythdc1, Paip2, Jhbp4, CG30259, CIAPIN1, Lnk, CG6583, Ipk2,
RanBP3, CG31546, CanA-14F, OXA1L, CG42724, Ubi-p63E, CG3862, CG6301, capu, CtIP, TFAM, vib, CG13169, CG5327, t-Grip91, puml, CG1764, Ctr1A-RA, Sans, CG43098, LRP1, Lrch, Ntf-2, CG15514, CG6195,
wal, Apc, alpha-Man-Ib, CG14414, Pka-R2, DCX-EMAP, CG30387-RG, CG1513, Ras64B, CG11859-RA, CG6565, CG34345, PolZ1, CG33679-RA, CG18048, CG11964, CG32717-RA, CG11668, l(3)80Fg, Tpst, CG4942, bwa, CG42588, AnxB9, mRpL13,
CG30120, nop5, sfl, grp, Rac1, Tmx3, CG4360, Sqor, CG4116, lectin-21Ca, mew, alphaSnap, CG32194, CG11828, CG15236, r-l, CG14710, l(2)05287, CG12158, eRF3, modSP, UGP, AnxB11, Usf-RB, Kpc1,
Keap1, CG32813-RD, CG33703, CG13850, ush, CLIP-190, CG3735, CG42810, Zw, Nepl16, ck, Eaf6, boi, RpS23, Trx2, TfIIS, Prp6, CG32708, CG9380, ida, CG15083, CG2812, CG8908, Brms1, MFS3,
CG44247, Polr1C, pnr, Tsen34, Dhc36C, CG2611, ND-ASHI, CycA, CG14321-RA, CG44774, tow, CG33170, kdn, Alp12, Npc2b, CG12054, Pvf1, CG5104, CG42512, Acat2, MCPH1, CG8312, kipf, Rpn5, Acsl,
obst-A, CG2017, CG13886, Rpt6, CG32920, gcl, bur-RA, SelR, dwg, CG33461, Lkb1, pk, Nup35, CG3038, Blos1, CG12974, CG12985, ash1, CG30091, Flo2, cv, CG33047, s-cup, CG32107-RA, BcDNA.LD22679,
Rbcn-3A, RhoGAP71E, mnd, beta'COP, Bruce-RA, Mtl, CG30053, Taf1, CG31041, CG32176, Reg-5, Su(var)3-7, CG11158, mIF2, Rpn6, Kdm5, Ppt2, CG5793, JMJD5, Fancm, fl(2)d, GlyRS, CG17599-RA, Hph, csw,
CG3566, Sbds, CG1607, Mettl4, CG7029, CG43997, CG42361-RA, PolD2, Nrg, CG17575, Aats-lys-RC, beta-Spec, CG30122-RB, CG41128, toy, CG32452-RB, ct, Usp32, AcCoAS, CG5043, LSm7, CCT4, BicC, pdm3, tamo,
CG3386, Sema1b, Usf, rin, Raf, GLaz-RA, crol, Camta, CG10731, Usp1, Septin4, CG2972, CG12929, Ssb-c31a, Ulp1, gro, CG31041-RA, CG12065, PMCA, ttk, msi, CG14102-RA, Ccdc114, CG7747, CG11076,
fand, eIF4G2, ND-MNLL, CG17169, Alh, CG30392, Gycbeta100B, Tig, CG1344, spen, CG42568, CG32019-RC, sordd1, Galphaq, nuf-RB, mRpL1, Ndc80, CG31810, pAbp, Tb, ATPsynC, GstD4, Ir76a, Arp1, Sec61alpha,
Vrp1, CG10600, PlexB, BBIP1, lectin-22C, PolI, l(3)82Fd-RM, anox, Pldn, CG11164, CG3226, CG14312, CG14543, Dpm3, Rfx-RA, RPA1, nAcRbeta-21C-RB, ATPsynbeta, mTerf5, Dek-RC, Cluap1, CG11367, CG5880, CG9920, timeout,
Ir-RC, CG15237, hiw, VhaAC45, CG32832, polybromo-RA, stmA, ppk24, Scgbeta, aKap4, Veneno, BRWD3, CREG, hbs, Cdc42, Mgat4a, BcDNA.GH08789, CG34310, CG10332, mRpL43, CG11180, CG13912, CG10509, slow, CG2310,
Atpalpha, mask, CG46385, COX8, Pgant5, Atf-2, Spn27A, nudE, Adck5, Rrp42, CG12541, arm, zuc, Etfb, GluRIIC, CG3815, HP5, Pax, FANCI, snRNP-U1-70K, CG1677, CG5823, alph, CG14047-RF, RhoGAP15B-RB,
KP78b, Cdk4, CG42671, Cdk9, Acyp2, Spn28Db, Vps39, SF1-RA, CG10433, CG7222, Khc-73, Nnp-1, CG7156, CG13896, InR, c12.2, caup, CG10631, frtz, Cpes, CG31141, Ent2, CG6428, blot, CG42360,
mib1, tacc-RE, Nf-YA, loaf, Mmp1-RC, CG12159, CG15387, CysRS, Zip102B, CG2082, CG5800, Fum1, CG15347, SmE, CG4860, Dis3-RA, RNF220, CG16952, CG34250, CG10738, PIG-L, T48, Vha55, CG8155, ras,
CG11608-RA, Asx, fs(1)Yb, Mur2B, CG15891, Dhpr, CG14408-RC, CG6686, CG34106-RA, boi-RD, CG11776-RA, Cpsf73, Lsd-1, CG5447, dikar, pre-mod(mdg4)-K, unc, cbt, RpL18A, Sox102F, Buffy, mthl1, CG33260-RB, CG18011, neur,
CG8446, ftz-f1, BORCS6, CG3548, CG7675, CG5478, Rat1, CG3652, Tmhs, Tep3, CG4293, Nepl8, Rbbp5, Agpat1, CG15306, nrm, bur, Kpc2, CG8229, mtSSB, TrpA1, CG10738-RA, bin3, Rab26, Snx21,
kuk-RB, vap, CG9915, CkIalpha, Fib, ND-MWFE, slgA, Eno, RyR, CalpB, CG4520, CG31100, cib, CG9003, mus101, Fer3, CG1317, kek5, CG12355, gukh, bel, Rab9E, CG11122, Acsl-RA, CG30349,
ms(3)K81, CG32812, CG13169-RA, CG42260, CG8314, IFT57, wb, EMC3, fas, CG30076, rho-6, CG44085, sns, CG5828, ca, GstE14, X11Lbeta, CG34054-RA, pre-mod(mdg4)-J, RpS28a, Trs20, Pgant7, CAHbeta, rho, CG3764,
CG8043, png, Bub1, CG13484, BCL7-like, Rab39, CG4390, CG8617, RN-tre, SerT, cmet, CG12531, trn, CG11777, Cul5, JIL-1, DIP2, CG5250, side-V, CG14995, Alr, emb, CG14968, CG34117-RA, Polr1F,
sqd, CSN3, mt:ND5, mRpL39, Ptx1, BBS1, Gnmt, Not10, bbc, hth, Tdrd3, lmgB, NtR, Ogdh, CG6674, Wdr62, CG14805, mthl7, atl, shep, CG31898, Snap29, CG9636, CG30466, homer,
Lsm12a, BBS1-RA, PheRS-m, s-cup-RB, ETHR-RA, Rubicon, CG30015, pcs, jing, CaMKII, mRpL22, Liprin-beta, Rpt3, Apl, CG14022, mt:ND3, Mthfs, TM4SF, RAF2, Msp300, Tes, Hydr1, Regnase-1, CG8642, Vti1b,
CG9018, rig, CG6908, flr, CG13707, CG18528, DCAF12, CG2909, RpL36, TfIIA-L, blot-RB, CG3603, RhoGAP18B-RD, PIG-A, nopo, PGRP-LA, CG12106, CG2991, crp, CG43678, Myd88, CSN5, CG7130, CG11333, Cul3,
CG8861, CG31122, PolA1, CG7920, Spp, CG34148-RA, kek1, CG1275, enok, CG4446, Pglym78, Remo, CG6454, CG9150, Diedel, CG5003, SmydA-3, Arpc5, CG16888, CG42340, atk, RpS20, Nup160, CG31371, Jon44E
